Organism: Mus musculus
Source: Enrichr library ChEA 2022
Set type: target genes near binding peaks of a transcription factor in ChIP experiments
Resource: https://maayanlab.cloud/chea3/

Genes (1527):
Rap1a, Ppp1r18, Litaf, Rrbp1, Rnase6, Rap1gds1, Il1b, Txk, Hps5, Acot8, Gnb1l, Glipr1, Rab8b, Msl2, Arl6ip1, Ywhaz, Rnf145, Rabepk, Il21r, Rexo1, Tmc8, Tmem50b, Acbd6, Mtdh, Lrp8,
Add3, Strada, Top2b, Slc34a3, B4galt7, Ndrg1, Tmem63a, Sir2l1, Gipr, Tm6sf1, Cd82, Nucb1, Bst1, Slco4c1, Bco2, Prss58, Usp18, Vegfa, Polr2h, Cenpn, Leprotl1, Ndufa6, Nrgn, L1cam, Eif2ak1,
Gne, Spcs3, Pip5k1a, Elovl1, Ubn1, Bzw2, Crlf2, Itsn2, Tnik, Acbd5, Gna15, Agpat5, Map3k5, Gas7, Atp6v1d, Aldh3b1, Fam161b, Thy1, Rasal1, Lrp12, Flad1, Mus81, Rassf2, B2m, Il3ra,
Bet1l, Meis2, Wdr44, Rnf41, Baz2a, Ube2q1, Sack1d, Srgap2, Ssx2ip, Ifne, Eaf1, Osbpl2, Lnx2, Atp11b, Krtcap2, Micall2, Arhgef1, Pde6d, Raly, Ubash3a, Lrig2, Txlng, Gapvd1, Rab11b, Trim65,
Ncf4, Ncf1, Cyba, Slc18a2, Tex261, Trappc10, Per2, Prdx6, Kank3, Fam107b, Pdcd6ip, Ambra1, Gngt2, Mapkapk2, Mapk1ip1l, Rnf115, Aacs, Cks2, Lrch4, Hk2, Ankrd39, Rell1, Icam4, Nrm, Atp8b4,
Myo1h, Hemgn, Dhrs7b, Tmem141, Actr10, Sugp1, Evi2b, Tspo, P2rx1, Lin54, Tk2, Olr1, S100a10, Nup155, Rnasel, Wbp1, Itgam, Tbc1d1, Cpd, Ccdc15, Scoc, Fbxo7, Lcp2, Dpp8, Arfgef1,
Hnrnpr, Ube2d1, Il10ra, Nae1, Eml4, Tgif1, Lpxn, Hmgb3, Mc1r, Nfatc2ip, Heatr5a, S1pr2, Frmd4a, Cyth1, Irak4, Hspa4l, Ngdn, Lrwd1, Wnt10b, Nptn, Snca, Abhd10, Med17, Fkbp1b, Irf7,
Plxdc2, Lix1l, Ccdc88b, Dhrs7, Nfe2l1, Il2rg, Nucb2, Cd151, C2cd2, Rpl39, Mpl, Rnf125, Phf21a, Pou4f2, Luc7l, Dok3, Cdk8, Pikfyve, Ppif, Tbc1d13, Itga4, Pacsin2, Tbrg1, Glrx, Slc15a3,
Mark2, Mylip, Gpr132, Rnase4, Rab11a, Nceh1, Trim16, Hcls1, Anxa11, Pex11b, Rrm2, Tusc3, Sh2d3c, Slc7a7, Stat5a, Slamf9, Rbm43, Id1, Znhit2, Msn, Ier5, Polm, Ppp6r3, Smpd1, Treml1,
Tshz1, Rsbn1, Nup54, Dnm2, Ccm2, Dmwd, Ache, Grk5, Ttll10, Rrp8, Wnk1, Ankrd54, Zfpm1, Tbc1d15, Ppp1r14b, Man2c1, Rel, Ctsl, Exd2, Slc38a1, Slain2, Ppp1r16b, Tmem179b, Fut7, Ino80b,
Vti1b, Gab3, Arpc5, Cstf3, Atp2c1, Psmb1, Ppp1r15b, Sirpa, Adap1, Ptger4, Psma6, Slain1, Agfg1, Pbrm1, Btbd19, Il12a, Itga2b, Rasgrp4, Btbd10, Hmgn5, Nrbp2, Ttpal, Leng1, Dennd4b, Rbbp8,
Herpud1, Dip2b, Kcna3, Slc1a4, Prkg1, Tcerg1, Akna, SIGLEC5, Sgsh, Ap2a1, Fbxo42, Dck, Armcx1, Wwp1, Ccdc88c, Myh10, Scamp2, Dync1h1, Mex3b, Cd200r1, Tlr2, Mnt, Anp32e, Copz1, Elmo1,
Csrp1, Rragb, B4galt3, Foxp1, Klhl18, Csf3r, Arpc5l, Slmap, Dgkd, Znhit6, Thap6, Moap1, Golim4, Zeb2, Clasp2, Cerk, Aqp9, Zyg11b, Gpr162, Tnfrsf1a, Uaca, Rgl2, Flnb, Pstpip1, Trim58,
B9d2, Aph1a, Myh9, Trim8, Recql, Gas2l3, Slc44a2, Mrpl47, Slc46a3, As3mt, Ncoa4, Preb, Tbcd, Fuca2, Rap2b, Arl11, Hdac7, Hipk2, Mtmr1, P2rx4, Clec12a, Mrps16, Myo1f, Cops7a, Ccrl2,
Htt, Tnfrsf14, Mllt11, Serpinb2, Spns2, Mbd5, Vps26b, Gfi1b, Trrap, Ppm1l, Gtf2b, Bin3, Kdm2b, Extl3, Capn10, Slc25a24, Pdlim2, Arhgap15, Esyt2, Edem1, Hexim1, Aff1, Adamts3, Vps37a, Pdik1l,
Ebag9, Nxn, Vamp8, Cnih4, Nfkbia, Sec31a, Pik3ip1, Ppp1r15a, Snupn, Tec, Abhd4, Rpe, Jmy, Mtf1, Impa2, Ccpg1, Dmkn, Wrnip1, Ppp1ca, Tcp11l1, C3ar1, Rab27a, Htr2a, Ggt5, Matn1,
Anxa3, Tra2a, Tmem176b, Clstn3, Blm, Pik3c3, Cbfb, Cd180, Tomm6, Capg, Crbn, Vwa5a, Slc45a4, Crlf3, Gp9, Kat2b, Fryl, Laptm4a, Zdhhc15, Prdm1, Ccdc28b, Mical1, Soat2, Aprt, Tsc22d4,
Med4, Rapgef6, Ampd3, Plekho2, Gadd45g, Smap1, Mbnl1, Timeless, Nedd9, Sap30, Tmcc2, Ipmk, Bid, Aff3, Abcc5, Upp1, Rilpl1, Shoc2, Rpl7l1, Pdp2, Mgst3, Nfu1, Adck2, Xrcc4, Mycbp2,
Tmem217, Ctdp1, Npy5r, Insl6, N4bp2l1, Cd93, Vamp5, Pgf, Kctd21, Slc25a30, Napsa, Dhx33, Fam110a, Ssh1, Pkd1l3, Rgs18, Tnk2, Ampd2, Nup210, Mettl6, Synj2, Vat1, Sash3, Dctn2, Max,
Cct3, Nrbp1, Tpp2, Nox1, Fbxo33, Rad52, Arid3a, Bcl2l1, Tia1, Rpp14, Emd, Manbal, Myo9b, Stau1, Ptgir, Lrrc49, Scamp4, Rgs1, Pik3cg, Clec4e, Tmed5, Jam2, Helq, Gdpd1, G3bp1,
Csf2rb, Mtus1, Osbpl11, Pam16, Ddx23, Socs1, Ipo7, Icam1, Plvap, Pes1, Rufy4, Lmna, Xrcc6, Atp2a3, Nfkbil1, Arhgap4, Zmiz1, Btbd9, Gbp3, Stard3nl, Zfyve16, Csk, Ncf2, Poli, Popdc2,
Dusp6, Lsm6, Ccnjl, Fam53c, Naa38, Rftn1, Slc26a9, Junb, Trabd, Ntng2, Ucp2, Dnm1l, Pawr, Lilrb4a, Tnfsf13b, Txnip, Zdhhc14, Pfn3, Inpp1, Dok2, Psat1, F11r, Ocrl, Slc25a37, Cd84,
Nlrx1, Kazald1, Arid5a, Casp2, Ccny, Rnf13, Cdc42ep2, Chchd5, Impdh1, Entpd7, Pik3cb, Coasy, Mtm1, Fgl2, Etv3, Eif1b, Cbfa2t3, Hspbap1, Pck2, Usf2, Cltb, Spns1, Ikbke, Uba7, Hs6st1,
Alox5ap, Tgm1, Dennd2d, Relt, Pglyrp1, Acbd4, Ebi3, Irf2bp2, Rpl14, Plekho1, Gas2l1, Otos, Pygl, Tspan3, Atp2a2, Ubxn8, Ripk3, Ifih1, Pdcd4, Tes, Pecam1, Fbxo6, Api5, Gbx2, Ppp1r12c,
Arhgap25, Esyt1, Pbx3, Ostm1, Orai2, Serpinb10, Ahdc1, Rnf149, Fam3c, Gpr174, Pycr2, Pf4, Mob1a, Myo9a, Unkl, B4galt4, Slc2a6, Kcnk5, Ddit4, Hnrnpl, Osbpl8, Sos2, C5ar1, Pla2g4a, Cxxc1,
Capza1, Unc119, G3bp2, Gfod1, Srp9, Arhgap30, B4galnt1, Glipr2, Syne1, Tmem209, Nlrp6, Klf7, Trafd1, Ranbp10, Slc25a35, B3gnt2, Rfx1, Acap2, Sell, Rap1b, Oat, Pxk, Clk3, Fcgr2b, Zfr,
Pkn1, Lgals3bp, Abcd4, Zbtb5, Vps33b, Phldb3, Thap1, Gpr18, Ctse, Ap4e1, Ovgp1, Tnfsf10, Pde4dip, Slc39a8, Ugcg, Ptpn7, Slc19a2, Ube2w, Ncor1, Cd160, Tcn2, Pif1, Bnip3l, Nol4, Far1,
Ubr4, Slc38a12, Ly96, Cxcl3, Orai1, Plin3, Entpd5, Arl15, Gpr84, Trappc9, Slbp, Polr2a, Mocos, Dock10, Klf1, Msto1, Haao, Dusp2, Calhm2, Snap23, Ubxn4, Cdkn1a, Wdr13, Rint1, Derl1,
Ptgs1, Dnttip2, Aftph, Htatip2, Rplp2, Rassf3, Dcaf7, Inpp4a, Mcl1, Cd37, Hnrnpf, Rgs2, Rbp2, Arl4a, Rtkn, Ccdc134, Txnrd3, Topbp1, Tank, B4galt1, Lcp1, Nipal3, Itgb2, Btk, Extl2,
Atp6v0a1, Pgm2l1, Egfl7, Rcn1, Slc9a1, Cpne2, Vcan, Evi5l, Ap1m1, Tac4, Dcaf12, Shmt2, Lrp10, Fbxo28, Sh2b2, Ly6e, Heg1, Prox1, Gls, Bptf, Mak16, Slamf1, Gpr55, Nadk, Trim56,
Dido1, Lgals9, Gng10, Tslp, Nfatc1, Dennd1c, Rictor, Gfm1, Osbp, Scaf8, Fes, P2rx7, Lactb2, Zc3hav1, Mctp2, Krr1, Tle3, Creg1, Cyp4x1, Napepld, Cpap, Rnh1, Dapp1, Ube2f, Brd9,
F5, Vps16, Syf2, Mri1, Ggct, Scarb1, Hmg20a, Plxna4, Dgkg, Lfng, Ctsg, Crem, Ppm1j, Kdelr2, Tnfaip3, Pkig, Gse1, Pfkp, Shox2, P4ha1, Tprkb, Paqr8, Ptpn22, St14, Agpat2,
Birc3, Dph3, Dnajb4, Adam10, Fbf1, Prkcd, Kif22, Tuba1a, Stip1, Ing4, Arhgap26, Nwd1, Bbx, Dedd2, Smad1, Etv6, Tkt, Ivns1abp, Zfp1, Snd1, Cdc14a, Rab5b, Hivep2, Ticam2, Opa3,
Taok2, Pkm, Tmem140, Rasgrp2, Rnf19a, Rraga, Isy1, Tlr6, Cdk9, Mbnl2, Nkg7, Sla2, Fbxl14, F2r, Vim, Clec4d, Muc20, Fgf11, Pigv, Taf13, Prkd2, Sft2d2, Rab43, Twf2, Map4k1,
Prkag1, Smad7, Tnfrsf9, Tln1, Rab4a, Tmem9, Slc29a2, Prokr1, Slc37a1, Dohh, Podnl1, P2ry12, Dgka, Mospd3, Pfas, Dennd1a, Cebpd, Flcn, Prtn3, Mob4, Ran, Fkbp15, Cmtm3, Coro1a, Atp8b2,
Ubr2, Serbp1, Prr7, Pik3r6, Ect2, Klhdc2, Wnt6, Cd52, Slc9a6, Oaz2, Got2, Dnajc10, Pycard, Tns1, Gcnt2, Akap8, Lyl1, Dennd5a, Pld3, Agap1, Ltb, Cd244a, Rgs7bp, Add1, Pafah1b2, Itm2c,
Ints12, Bri3bp, Tmem71, Esrra, Ogfrl1, Wnt11, St3gal1, Rtn4, Prss53, Stap1, Slc6a6, Pex26, Fyn, Sphk2, Rps20, Tatdn2, Tmem150b, Ptprs, Ift80, Mcmbp, Pbxip1, Mapk9, Sh2b3, Wdfy4, Psmd12,
Prkar2b, Grpel1, Pcyt1b, Rimbp3, Ttc39c, Idnk, Plek, Mcfd2, Snx3, Irf5, Polk, Slc35h1, Matr3, Psd4, Lig4, Mapk14, Ift27, Gnat2, Pold3, Chst11, Ccdc106, Atg16l1, Erich1, Limk2, Clic1,
Edem2, Ly75, Med22, Myo1c, Rbm39, Tnfrsf13b, Cox5a, Slc25a25, Rit1, Ier2, Nus1, Myl6, Ap4b1, Adam17, Haus3, Eif4ebp1, Psen1, Kri1, Tnfaip8l2, Angpt1, Taok3, Sgsm3, Abi2, Acot7, Rgs14,
Tdg, Eif4e2, Itgb7, Igsf6, Rps6ka5, Rock1, Spns3, Myo5a, Cdc45, Srgn, Nupr1, Alkbh6, Rasa3, Coq7, Nfkb2, Sf3a3, Slc12a6, Chmp2b, Med7, D2hgdh, Prkcq, Angptl4, Ankrd44, Ep300, Sipa1l1,
Trappc6b, Zscan21, Slc36a4, Snx10, Sdhaf1, Arhgef6, Cxcl2, Ankhd1, Plec, Tnf, Gria3, Ankfy1, Uvrag, Cenpa, Sdccag8, Rabgef1, Jun, Srd5a3, Mybl2, Mthfd1l, Fosl2, Ccdc77, Arrb2, Tmem25, Dnajb6,
Tmem64, Lbh, Slc2a9, Unc13a, Ascl4, Zbtb41, Slc24a5, Stx7, Card9, Hamp, Nktr, Hsd17b11, Rsf1, B3gnt7, Gpsm3, Tspan32, Atad2, Uap1l1, Fli1, Paqr7, Daglb, Ppip5k2, Tomm20l, Krit1, Exosc4,
Pold4, Ldha, Chtf8, Fbxl15, Siah2, Itgal, Sec11c, Dtwd1, Mcm6, Nap1l3, Skap2, Phlpp1, Cab39l, Slfn5, Plxnb3, Lrrc25, Acap3, Taldo1, Rad54l, Arhgdib, Mboat7, Nipa1, Mob3c, Lmo2, Vav3,
Ptafr, Lyst, Cast, Gpr19, F10, Sit1, P2rx3, Vkorc1l1, Rdh12, Flna, Btg2, Rac2, Apbb1ip, Arhgef40, Ifitm3, Cenpw, Sp2, Cnr2, Adck5, Asb1, Anxa2, Prkcsh, Tomm40, Tmx1, Csgalnact2,
St7, Mxi1, Adamts13, Bach1, Txn2, Trappc3, Eif2ak3, Pi16, Tnfrsf21, Oxct1, Lpcat3, Nos1ap, Rpain, Cish, Pip4k2a, Wdhd1, Rnf130, Depdc1b, Ech1, Wasf2, Phc2, Acaa2, Dpf2, Hira, Pdzd8,
Tnfaip2, Dnase1l3, Sla, Dvl2, Isca2, Clint1, Plac8, Rab3gap2, Sp1, Atxn7l1, Kdg4, Plcl2, Kcne3, Uqcrc2, Ralb, Srf, Erlin1, Ubxn7, Ikzf4, Dlst, Itgb3, Stk10, Pinx1, Stim2, Znhit1,
Ifi27, Rcsd1, Arhgdia, Pdha1, Carm1, Asah1, Ptprc, Stt3a, Pear1, Sgk1, Tef, Araf, Wwp2, Rfx3, F2rl3, Vopp1, Arl6ip5, Dbnl, Tnfsf14, Dgkz, Parp16, Dnlz, Uck2, Tmem40, Dcun1d2,
Lancl2, Arl8a, Xpo1, Aifm2, Gtpbp4, Cc2d1b, Clec7a, Ints9, Kif23, Hspb9, Ccndbp1, Hbp1, Nfkbid, Trak2, Ccdc12, Nlrc4, Pramel12, Trim33, Slc30a7, Itpk1, Rnf166, Lair1, Wdr37, Stat6, Galnt11,
Cdc16, Plekha2, Acsl4, Zfp62, Rbmx, Pigm, Znrf1, Tmem41a, Pacs2, Prkag2, Tmod3, Prpf18, Trim11, Vash1, Tfr2, Syk, Inpp5d, Oxnad1, Clasp1, Cutc, F2rl2, Tmem59, Cln8, Jdp2, Fem1b,
Gpr150, Rusc1, Setd1a, Klhl6, Csf1r, Larp1b, Rnf181, Psph, Eya2, Atm, Asl, Tcea2, Stab1, Slc33a2, Mgst2, Fbxo36, Tmem229b, Cln5, Nudt3, Mro, Slc48a1, Trim35, Tab2, Cdc42ep1, Tomm5,
Gprasp1, Rsu1, Rhoh, Psmc2, Tuba1c, Ercc6, Ddx21, Galnt6, Lrrfip1, Rhog, Tpcn1, Pts, Slc39a4, Trib1, Fbxo38, Asxl1, Smarca2, Ints1, Wdr1, Tex2, Appl2, Acsl5, Kcnab2, Prrc2b, Stat1,
Cyp11a1, Pcdh7, Elovl5, Mpp4, Fkbp7, Samsn1, Gpr108, Skp2, Clip1, Unc13d, Cpeb2, Tnrc18, Exoc3, Abca3, Cd274, Parl, Def6, Sh3bp1, Mocs1, Baz1b, Klrd1, Mob2, Rogdi, Ugdh, Cln6,
Mfsd2b, Nsun4, Ddb1, Sec14l2, Zbtb24, Psip1, Kpna4, Mrm1, Eif3c, Mob3a, Lims1, Hk1, Srxn1, Ppp2r5a, Ube2v1, Tmem120b, Mecom, Sephs2, Calcrl, Fermt3, Prr13, Cep350, Nomo1, Dctn6, Il18rap,
Kdm5c, Gpd2, Pdcd10, Chkb, Gapdh, Braf, Pcyox1l, Mars2, Ly6g5b, Tgfb1, Rnf38, Adcy7, Tiam1, Setdb1, Cd53, Cdk14, Xylt1, Cnnm4, Jmjd1c, Kcnk6, Pgls, Pias2, Kifc3, Rpl27, Malt1,
Ptprn, Mphosph8, Vamp4, Elk4, Nfya, Necap2, Pml, Vps13c, Prdx1, Arap1, Sertad1, St8sia4, Mfsd12, Hdhd3, Keap1, Actr3, Vps25, Rcor1, Atp2b1, Fkbp1a, Pla2g15, Ccl3, Tubb6, Hdac5, Ywhag,
Hcst, Bnip2, Havcr2, Grk4, Scand1, Cdk19, Cideb, Naga, Tmem154, Akt2, Il6, Senp2, Ubxn1, Cxcr2, Bmp1, Laptm5, Alg12, Sigmar1, Zc3h12b, Timm8b, Setd7, Smarca4, Zswim3, Ctbp1, Vps13b,
Atf6, Gmfg, Mfn1, Stxbp5, Golm1, Cct7, Osm, Srsf1, Incenp, Tesc, Cyfip2, Mrpl52, Nckap1l, Xk, Hrc, Mef2a, Cap1, Cd86, Fth1, Ube4b, Get4, Dusp19, Rffl, Slc14a1, Gng2,
Det1, Lsm14a, Mfng, Cnpy3, Gp5, Ppan, Igfbp4, Il10, Gbf1, Spast, Pnkp, Slc17a4, Ptp4a3, Wdr75, Slc9a9, Pik3cd, Edc3, Spag9, Nuak2, Tmod1, Rspry1, Mon1b, Entpd4, Itprip, Morc3,
Rps6ka4, Ttbk2, Smc4, Slc43a1, Runx3, Gtpbp8, Myct1, Dclre1b, Arf4, Aldh2, Top3b, Tom1l2, Dnaja3, Ccdc157, Cdkn1b, Dclre1c, Furin, Atp8a1, P2ry1, Ptger3, Itpr2, Csnk1g1, Ass1, Rps27l, Btf3l4,
Gp1ba, P2ry14, Nin, Rab5c, Kcnq5, Tspan31, Esco1, Ccdc97, Pgam1, Csde1, Srp19, Rreb1, Acat1, Dr1, Slc7a11, Ctsc, Arhgap9, Ublcp1, Nfe2, Nit2, Acyp1, Vgll4, Fgd3, Gabpb1, Snap29,
Hnrnpc, Pmf1, Sin3a, Slc9a8, Tbc1d23, Ppp3ca, Best1, Nol6, Cbl, Alg10, Fhl3, Rbm3, Cd69, Spn, Ptpn6, Tmco1, Arhgap31, Cln3, Vezf1, Tspan4, Dennd4a, Sharpin, Fcer1g, Atp6v0a2, Myo1g,
Rbbp5

Set: MECOM 23826213 ChIP-Seq KASUMI Mouse
Study: PMID:23826213
